M lineage variant WBPhenotype:0000095
Caenorhabditis elegans, WormEnrichr library Phenotypes WormBase 2018

Set type: genes associated with a phenotype

Genes (13):
unc-62, mab-5, hlh-1, hlh-8, lit-1, sys-1, let-381, mls-2, ceh-34, ceh-20, pop-1, wrm-1, egl-31
